# reciprocal meiotic recombination

Organism: Candidozyma auris
Source: Gene Ontology annotations
Aspect: biological process
Evidence codes: IEA electronic annotation

The cell cycle process in which double strand breaks are formed and repaired through a single or double Holliday junction intermediate. This results in the equal exchange of genetic material between non-sister chromatids in a pair of homologous chromosomes. These reciprocal recombinant products ensure the proper segregation of homologous chromosomes during meiosis I and create genetic diversity.

Genes annotated directly: acts upstream of or within, IEA (5):
- B9J08_000488
- B9J08_003740
- B9J08_004791
- B9J08_000499
- B9J08_000907

Further genes annotated to more specific terms (7):
- B9J08_001075
- B9J08_001616
- B9J08_002497
- B9J08_002521
- B9J08_004166
- B9J08_005411
- RAD51 (recombinase RAD51)

Identifier: GO:0007131
Synonyms: gene conversion with reciprocal crossover
Parent terms: is a reciprocal homologous recombination; is a meiotic cell cycle process; part of meiosis I
Child terms with annotated genes: resolution of meiotic recombination intermediates (2); regulation of meiotic DNA double-strand break formation involved in reciprocal meiotic recombination (2); double-strand break repair involved in meiotic recombination (3)
